GO term: intracellular phosphate ion homeostasis
Species: Macaca mulatta
Database: Gene Ontology annotations
Description: A homeostatic process involved in the maintenance of a steady state level of phosphate ions within a cell.
Identifier: GO:0030643
Synonyms: cellular phosphate ion homeostasis; intracellular Pi homeostasis
Parent terms: is a phosphate ion homeostasis; is a intracellular chemical homeostasis
Aspect: biological process
Evidence codes: IBA biological aspect of ancestor; IEA electronic annotation

Genes annotated directly (6):
- ENPP1 (ectonucleotide pyrophosphatase/phosphodiesterase 1): involved in, IEA
- SLC34A3 (solute carrier family 34 member 3): involved in, IBA; IEA
- SLC34A1 (solute carrier family 34 member 1): involved in, IBA
- XPR1 (xenotropic and polytropic retrovirus receptor 1): involved in, IBA; IEA
- SLC34A2 (solute carrier family 34 member 2): involved in, IBA; IEA
- GCM2 (glial cells missing transcription factor 2): involved in, IEA
